Influenza
Homo sapiens, Enrichr library PheWeb 2019

Set type: genes mapped to variants associated with a trait
Resource: http://pheweb.sph.umich.edu/

Genes (19):
- ATG10 (autophagy related 10)
- BRINP3 (BMP/retinoic acid inducible neural specific 3)
- EPHA5 (EPH receptor A5)
- FAM107B (family with sequence similarity 107 member B)
- FAM13B (family with sequence similarity 13 member B)
- FAM20C (FAM20C golgi associated secretory pathway kinase)
- GPR156 (G protein-coupled receptor 156)
- LRRC58 (leucine rich repeat containing 58)
- LSM5 (LSM5 homolog, U6 small nuclear RNA and mRNA degradation associated)
- LUZP2 (leucine zipper protein 2)
- METTL15 (methyltransferase 15, mitochondrial 12S rRNA N4-cytidine)
- MGAT5B (alpha-1,6-mannosylglycoprotein 6-beta-N-acetylglucosaminyltransferase B)
- MICAL2 (microtubule associated monooxygenase, calponin and LIM domain containing 2)
- NXPH2 (neurexophilin 2)
- PCDH9 (protocadherin 9)
- PCF11 (PCF11 cleavage and polyadenylation factor subunit)
- RAD51B (RAD51 paralog B)
- RP11-9B6.1
- SLC35F5 (solute carrier family 35 member F5)
